# SMAD2 (SMAD family member 2) (part 6 of 7)

Organism: Homo sapiens
Source: GTRD 20.06
Method: at least one ChIP-seq meta-cluster of the factor in the promoter, -1000 to +100 bp from the transcription start site

Bound genes, continued:
PDSS2 PDX1 PDXDC1 PDXDC2P PDXDC2P-NPIPB14P PDXK PDXP PDXP-DT PDYN-AS1 PDZD11 PDZD2 PDZD7 PDZD8 PDZK1 PDZRN3 PDZRN4 PEA15 PEAK1 PEAK3 PEAR1 PEBP1 PEBP4 PEBP4-AS1 PECR PEDS1
PEDS1-UBE2V1 PEF1 PEG10 PELI1 PELI2 PELI3 PELO PELO-AS1 PELP1 PELP1-DT PEMT PEPD PER1 PER2 PER3 PERM1 PERP PES1 PET100 PET117 PEX1 PEX10 PEX11A PEX11B PEX11G
PEX12 PEX13 PEX14 PEX16 PEX19 PEX2 PEX26 PEX3 PEX39 PEX5 PEX5L PEX6 PEX7 PFAS PFDN1 PFDN2 PFDN4 PFDN4P3 PFDN5 PFDN6 PFKFB2 PFKFB3 PFKFB3-AS1 PFKFB4 PFKL
PFKM PFKP PFN1 PFN2 PFN3 PFN4 PGAM1 PGAM1P5 PGAM5 PGAP1 PGAP2 PGAP3 PGAP4 PGAP6 PGBD1 PGBD2 PGBD4 PGBD5 PGC PGCKA1 PGD PGF PGGHG PGGT1B PGK1
PGLS PGLS-DT PGLYRP2 PGM1 PGM2 PGM2L1 PGM3 PGP PGPEP1 PGPEP1L PGR PGRMC1 PGRMC2 PGS1 PHACTR1 PHACTR2 PHACTR4 PHAF1 PHAX PHB1 PHB2 PHC1 PHC2 PHC3 PHETA1
PHETA2 PHF1 PHF10 PHF11 PHF12 PHF13 PHF14 PHF19 PHF2 PHF20 PHF20L1 PHF21A PHF21B PHF23 PHF3 PHF5A PHF5AP4 PHF6 PHF7 PHF8 PHGDH PHIP PHKA1 PHKA2 PHKB
PHKG2 PHLDA1 PHLDA2 PHLDA3 PHLDB1 PHLDB2 PHLDB3 PHLPP1 PHLPP2 PHOSPHO1 PHOSPHO2 PHOX2A PHOX2B PHOX2B-AS1 PHPT1 PHRF1 PHTF1 PHTF2 PHYH PHYHD1 PHYHIP PHYHIPL PHYKPL PI4K2A PI4K2B
PI4KA PI4KAP1 PI4KB PIANP PIAS1 PIAS2 PIAS3 PIAS4 PIBF1 PICALM PICART1 PICK1 PIDD1 PIERCE1 PIERCE2 PIEZO1 PIEZO2 PIF1 PIGA PIGB PIGBOS1 PIGC PIGF PIGG PIGH
PIGK PIGL PIGM PIGN PIGO PIGO-AS1 PIGP PIGQ PIGS PIGT PIGU PIGV PIGW PIGX PIGZ PIH1D1 PIH1D2 PIK3AP1 PIK3C2A PIK3C2B PIK3C3 PIK3CA PIK3CA-DT PIK3CB PIK3CD
PIK3CD-AS2 PIK3IP1 PIK3R1 PIK3R3 PIK3R4 PIK3R5 PIK3R5-DT PIKFYVE PIM1 PIM2 PIM3 PIMREG PIN1 PIN1-DT PIN4 PINK1 PINLYP PINX1 PIP PIP4K2A PIP4K2B PIP4K2C PIP4P1 PIP4P2 PIP5K1A
PIP5K1B PIP5KL1 PIPOX PIR PIRAT1 PISD PITHD1 PITPNA PITPNA-AS1 PITPNB PITPNC1 PITPNM1 PITPNM2 PITRM1 PITX1 PITX1-AS1 PITX2 PITX3 PIWIL4 PIWIL4-AS1 PJA1 PJA2 PJVK PKD1 PKD1L2
PKD1P6 PKD2 PKD2L2 PKDCC PKHD1L1 PKIA PKIB PKIG PKM PKMYT1 PKN1 PKN2 PKN3 PKNOX1 PKNOX2 PKNOX2-AS1 PKNOX2-DT PKP1 PKP2 PKP3 PKP4 PKP4-AS1 PLA2G12A PLA2G15 PLA2G4A
PLA2G4B PLA2G4C PLA2G4E-AS1 PLA2G4F PLA2G6 PLA2G7 PLA2R1 PLAA PLAAT1 PLAAT3 PLAAT5 PLAC8 PLAC9 PLAC9P1 PLAG1 PLAGL1 PLAGL2 PLAT PLAU PLAUR PLBD1 PLBD1-AS1 PLBD2 PLCB2 PLCB3
PLCB4 PLCD1 PLCD3 PLCD4 PLCE1-AS2 PLCG1 PLCG1-AS1 PLCH1 PLCL1 PLCL2 PLCXD1 PLCXD2 PLD1 PLD2 PLD3 PLD5 PLD6 PLEC PLEK2 PLEKHA1 PLEKHA2 PLEKHA3 PLEKHA4 PLEKHA5 PLEKHA6
PLEKHA7 PLEKHA8 PLEKHA8P1 PLEKHB1 PLEKHB2 PLEKHF1 PLEKHF2 PLEKHG2 PLEKHG3 PLEKHG4 PLEKHG4B PLEKHG5 PLEKHH1 PLEKHH2 PLEKHH3 PLEKHJ1 PLEKHM1 PLEKHM1P1 PLEKHM2 PLEKHM3 PLEKHN1 PLEKHO1 PLEKHO2 PLGRKT PLIN2
PLIN3 PLIN5 PLK1 PLK2 PLK3 PLK4 PLK5 PLLP PLOD1 PLOD2 PLOD3 PLP2 PLPBP PLPP1 PLPP2 PLPP3 PLPP4 PLPP5 PLPP6 PLPPR1 PLPPR2 PLPPR3 PLPPR5 PLRG1 PLS1
PLS3 PLSCR1 PLSCR2 PLSCR3 PLSCR4 PLSCR4P1 PLTP PLXDC1 PLXDC2 PLXNA2 PLXNA4 PLXNB1 PLXNB2 PLXNB3 PLXNC1 PLXND1 PM20D1 PM20D2 PMAIP1 PMCH PMEL PMEPA1 PMF1 PMF1-BGLAP PML
PMM1 PMP22 PMPCA PMPCB PMS1 PMS2 PMS2CL PMS2P3 PMS2P4 PMVK PNCK PNISR PNKD PNKP PNLDC1 PNMA1 PNMA2 PNMA8A PNMA8C PNMT PNN PNO1 PNP PNPLA1 PNPLA2
PNPLA3 PNPLA4 PNPLA5 PNPLA6 PNPLA7 PNPLA8 PNPO PNPT1 PNRC1 PNRC1-DT PNRC2 POC1A POC1B-GALNT4 POC5 PODNL1 PODXL PODXL2 POF1B POFUT1 POFUT2 POFUT3 POFUT4 POGK POGLUT1 POGLUT2
POGLUT3 POGZ POLA1 POLA2 POLB POLD1 POLD2 POLD3 POLD4 POLDIP2 POLDIP3 POLE POLE2 POLE3 POLE4 POLG POLG-DT POLG2 POLH POLI POLK POLL POLM POLN POLQ
POLR1A POLR1B POLR1C POLR1E POLR1F POLR1G POLR1H POLR1HASP POLR2B POLR2C POLR2D POLR2E POLR2F POLR2F-AS1 POLR2G POLR2H POLR2I POLR2J POLR2J3-UPK3BL2 POLR2J4 POLR2K POLR2L POLR2M POLR3A POLR3B
POLR3C POLR3D POLR3E POLR3F POLR3G POLR3GL POLR3H POLR3K POLRMT POM121 POM121C POM121L2 POMC POMGNT1 POMGNT2 POMK POMP POMT1 POMT2 POMZP3 PON1 PON2 PON3 POP1 POP4
POP5 POP7 POPDC1 POPDC1-AS1 POPDC3 POR PORCN PORCN-DT POT1 POU2AF1 POU2AF3 POU2F1 POU2F2 POU2F3 POU3F1 POU3F2 POU3F3 POU4F1 POU4F3 POU6F1 POU6F2 PPA1 PPA2 PPAN PPAN-P2RY11
PPARD PPARG PPARGC1A PPARGC1B PPAT PPCDC PPCS PPDPF PPEF1 PPFIA1 PPFIA2-AS2 PPFIA3 PPFIA4 PPFIBP1 PPFIBP2 PPHLN1 PPIA PPIAP46 PPIB PPIC PPID PPIE PPIEL PPIF PPIG
PPIH PPIL1 PPIL2 PPIL3 PPIL4 PPIL6 PPIP5K2 PPL PPM1A PPM1B PPM1D PPM1E PPM1F PPM1G PPM1H PPM1J PPM1K PPM1K-DT PPM1L PPM1M PPM1N PPME1 PPOX PPP1CA PPP1CB
PPP1CC PPP1R10 PPP1R11 PPP1R12A PPP1R12A-AS1 PPP1R12B PPP1R12C PPP1R13B PPP1R13B-DT PPP1R13L PPP1R14A PPP1R14B PPP1R14B-AS1 PPP1R14C PPP1R15A PPP1R15B PPP1R16A PPP1R16B PPP1R17 PPP1R18 PPP1R1B PPP1R2 PPP1R21 PPP1R26 PPP1R26-AS1
PPP1R27 PPP1R35 PPP1R35-AS1 PPP1R36 PPP1R37 PPP1R3B PPP1R3C PPP1R3D PPP1R3E PPP1R3F PPP1R42 PPP1R7 PPP1R8 PPP1R9A PPP1R9B PPP2CA PPP2CB PPP2R1A PPP2R1B PPP2R2A PPP2R2B PPP2R2C PPP2R2D PPP2R3A PPP2R3B
PPP2R3C PPP2R5A PPP2R5B PPP2R5C PPP2R5CP PPP2R5D PPP2R5E PPP3CA PPP3CA-DT PPP3CB PPP3CB-AS1 PPP3CC PPP3R1 PPP4C PPP4R1 PPP4R2 PPP4R3A PPP4R3B PPP4R3B-DT PPP4R4 PPP5C PPP5D1P PPP6C PPP6R1 PPP6R2
PPP6R3 PPRC1 PPT1 PPT2 PPT2-EGFL8 PPTC7 PPWD1 PQBP1 PRAC2 PRADC1 PRAF2 PRAG1 PRAME PRAME-AS PRANCR PRC1 PRCC PRCP PRDM1 PRDM10 PRDM10-DT PRDM11 PRDM12 PRDM14 PRDM15
PRDM16 PRDM16-DT PRDM2 PRDM4 PRDM5 PRDM6 PRDM6-AS1 PRDM8 PRDM8-AS1 PRDM9 PRDX1 PRDX2 PRDX3 PRDX4 PRDX5 PRDX6 PREB PRECSIT PRELID1 PRELID2 PRELID3A PRELID3B PRELID3BP5 PREP PREPL
PREX1 PREX2 PRH1 PRH1-PRR4 PRICKLE1 PRICKLE2 PRICKLE3 PRIM1 PRIM2 PRIMA1 PRIMPOL PRKAA1 PRKAA2 PRKAB1 PRKAB1-AS1 PRKAB2 PRKACA PRKACB PRKAG1 PRKAG2 PRKAG2-AS2 PRKAR1A PRKAR1B PRKAR2A PRKAR2A-AS1
PRKAR2B PRKCA PRKCB PRKCD PRKCE PRKCG PRKCH PRKCI PRKCQ PRKCQ-AS1 PRKCSH PRKCZ PRKCZ-DT PRKD1 PRKD2 PRKD3 PRKD3-DT PRKDC PRKG1 PRKG1-AS1 PRKG2 PRKN PRKRA PRKRIP1 PRKY
PRLHR PRLR PRMT1 PRMT2 PRMT2IP PRMT3 PRMT5 PRMT5-DT PRMT6 PRMT7 PRMT9 PRNP PRO1804 PROB1 PROCA1 PROCR PROK2 PROKR1 PROM1 PROM2 PRORP PRORSD1P PROS1 PROSER1 PROSER2
PROSER2-AS1 PROSER3 PROX1 PROX1-AS1 PROZ PRP4K PRPF18 PRPF19 PRPF3 PRPF31 PRPF38A PRPF38B PRPF39 PRPF39-DT PRPF4 PRPF40A PRPF40B PRPF6 PRPF8 PRPH PRPS1 PRPS2 PRPSAP1 PRPSAP2 PRR11
PRR12 PRR13 PRR14 PRR14L PRR15 PRR15L PRR16 PRR18 PRR19 PRR29 PRR3 PRR36 PRR4 PRR5 PRR5-ARHGAP8 PRR5L PRR7 PRRC1 PRRC2A PRRC2B PRRC2C PRRG1 PRRG2 PRRG4 PRRT1
PRRT1B PRRT2 PRRT3 PRRT3-AS1 PRRT4 PRSS1 PRSS12 PRSS16 PRSS2 PRSS22 PRSS23 PRSS27 PRSS30P PRSS35 PRSS3P1 PRSS51 PRSS56 PRSS8 PRTFDC1 PRTG PRTN3 PRUNE1 PRUNE2 PRXL2A PRXL2B
PRXL2C PSAP PSAT1 PSCA PSD2 PSD2-AS1 PSD3 PSD4 PSEN1 PSEN2 PSENEN PSIP1 PSKH1 PSKH2 PSMA1 PSMA2 PSMA3 PSMA3-AS1 PSMA4 PSMA5 PSMA6 PSMA7 PSMB1 PSMB10 PSMB3
PSMB4 PSMB5 PSMB6 PSMB7 PSMB8 PSMB8-AS1 PSMB9 PSMC1 PSMC2 PSMC3 PSMC3IP PSMC4 PSMC5 PSMC6 PSMD1 PSMD10 PSMD11 PSMD12 PSMD13 PSMD14 PSMD14-DT PSMD2 PSMD3 PSMD4 PSMD5
PSMD6 PSMD7 PSMD7-DT PSMD8 PSMD9 PSME1 PSME2 PSME3 PSME3IP1 PSME4 PSMF1 PSMG1 PSMG2 PSMG3 PSMG3-AS1 PSMG4 PSPC1 PSPH PSRC1 PSTK PSTPIP2 PTAR1 PTBP1 PTBP2 PTBP3
PTCD1 PTCD2 PTCD3 PTCH1 PTCH2 PTCHD1 PTDSS1 PTDSS2 PTEN PTENP1 PTENP1-AS PTER PTF1A PTGDR PTGDS PTGER1 PTGER2 PTGER3 PTGER4 PTGES PTGES2 PTGES2-DT PTGES3 PTGES3L PTGES3L-AARSD1
PTGFR PTGFRN PTGIS PTGR1 PTGR2 PTGR3 PTGS1 PTGS2 PTH1R PTH2R PTHLH PTK2 PTK2B PTK6 PTK7 PTMA PTMS PTOV1 PTOV1-AS1 PTP4A1 PTP4A2 PTP4A3 PTPA PTPDC1 PTPMT1
PTPN1 PTPN11 PTPN12 PTPN13 PTPN14 PTPN18 PTPN2 PTPN21 PTPN23 PTPN23-DT PTPN3 PTPN4 PTPN5 PTPN6 PTPN9 PTPRA PTPRB PTPRD PTPRD-AS1 PTPRD-DT PTPRE PTPRF PTPRG PTPRG-AS1 PTPRJ
PTPRK PTPRM PTPRN PTPRO PTPRR PTPRS PTPRT-DT PTPRU PTPRZ1 PTRH1 PTRH2 PTRHD1 PTS PTTG1 PTTG1IP PUDP PUF60 PUM1 PUM2 PUM3 PURA PURB PURG PURPL PUS1
PUS10 PUS3 PUS7 PUS7L PUSL1 PVALB PVR PVT1 PWP1 PWWP2A PWWP2B PWWP3A PWWP3B PXDC1 PXDN PXDNL PXK PXMP2 PXMP4 PXN PXN-AS1 PXT1 PXYLP1 PYCR1 PYCR2
PYCR3 PYGB PYGL PYGO1 PYGO2 PYM1 PYROXD1 PYROXD2 PYURF QARS1 QDPR QKI QNG1 QPCT QPCTL QPRT QRFPR QRICH1 QRSL1 QSER1 QSOX1 QSOX2 QTGAL QTMAN QTRT1
QTRT2 R3HCC1 R3HCC1L R3HDM1 R3HDM2 R3HDM2-DT R3HDM4 R3HDML-AS1 RAB10 RAB11A RAB11B RAB11B-AS1 RAB11FIP1 RAB11FIP2 RAB11FIP3 RAB11FIP4 RAB11FIP5 RAB12 RAB14 RAB15 RAB17 RAB17-DT RAB18 RAB19 RAB1A
RAB1B RAB20 RAB21 RAB22A RAB23 RAB24 RAB25 RAB26 RAB27A RAB27B RAB28 RAB29 RAB2A RAB2B RAB30 RAB30-DT RAB31 RAB32 RAB33B RAB33B-AS1 RAB34 RAB35 RAB35-AS1 RAB36 RAB37
RAB38 RAB39A RAB39B RAB3A RAB3B RAB3C RAB3D RAB3GAP1 RAB3GAP2 RAB3IL1 RAB3IP RAB3IP-DT RAB40A RAB40B RAB40C RAB43 RAB4A RAB4A-AS1 RAB4B RAB5A RAB5B RAB5C RAB5IF RAB6A RAB6B
RAB6C-AS1 RAB6D RAB7A RAB8A RAB8B RAB9A RAB9B RABAC1 RABEP1 RABEP2 RABEPK RABGAP1 RABGAP1L RABGAP1L-AS1 RABGAP1L-DT RABGEF1 RABGGTA RABGGTB RABIF RABL2A RABL2B RABL3 RABL6 RAC1 RAC2
RAC3 RACGAP1 RACK1 RAD1 RAD17 RAD18 RAD21 RAD21-AS1 RAD21L1 RAD23A RAD23B RAD50 RAD51 RAD51-AS1 RAD51AP1 RAD51AP2 RAD51B RAD51C RAD51D RAD52 RAD54B RAD54L RAD9A RAD9B RADIL
RADX RAE1 RAET1E RAET1G RAET1K RAF1 RAG1 RAI1 RAI14 RAI2 RALA RALB RALBP1 RALGAPA1 RALGAPA2 RALGAPB RALGDS RALGPS1 RALGPS2 RALY RALYL RAMAC RAMP2 RAMP2-AS1 RAN
RANBP1 RANBP10 RANBP17 RANBP2 RANBP3 RANBP3-DT RANBP3L RANBP6 RANBP9 RANGAP1 RANGRF RAP1A RAP1B RAP1GAP RAP1GAP2 RAP1GAP2-AS1 RAP1GDS1 RAP2A RAP2B RAP2C RAP2C-AS1 RAPGEF1 RAPGEF2 RAPGEF3 RAPGEF5
RAPGEF6 RAPGEFL1 RAPH1 RARA RARA-AS1 RARB RARG RARRES1 RARRES2 RARS1 RARS2 RASA1 RASA2 RASAL1 RASAL2 RASAL2-AS1 RASAL3 RASD1 RASD2 RASEF RASGEF1A RASGEF1B RASGEF1C RASGRF1 RASGRP1
RASGRP2 RASGRP3 RASIP1 RASL10A RASL10B RASL11A RASL11B RASL12 RASSF1 RASSF1-AS1 RASSF10 RASSF2 RASSF3 RASSF3-AS1 RASSF4 RASSF5 RASSF6 RASSF7 RASSF8 RASSF8-AS1 RAVER1 RAVER2 RAX RB1 RB1-DT
RB1CC1 RBAK RBAK-RBAKDN RBBP4 RBBP5 RBBP6 RBBP7 RBBP8 RBBP8NL RBBP9 RBCK1 RBFA RBFOX2 RBFOX3 RBIS RBISP5 RBKS RBL1 RBL2 RBM10 RBM11 RBM12 RBM12B RBM12B-DT RBM14
RBM14-RBM4 RBM15 RBM15-AS1 RBM15B RBM17 RBM18 RBM19 RBM20 RBM22 RBM23 RBM24 RBM25 RBM26 RBM26-AS1 RBM27 RBM27-POU4F3 RBM28 RBM3 RBM33 RBM33-DT RBM34 RBM38 RBM39 RBM4 RBM41
RBM42 RBM43 RBM45 RBM46 RBM46-AS1 RBM47 RBM48 RBM4B RBM5 RBM6 RBM7 RBM8A RBMS1 RBMS2 RBMS3 RBMX RBMX2 RBMXL1 RBMY2JP RBP1 RBP5 RBP7 RBPJ RBPJL RBPMS
RBSN RBX1 RC3H1 RC3H1-DT RC3H2 RCAN1 RCAN2 RCAN2-DT RCAN3 RCBTB1 RCBTB2 RCC1 RCC1L RCC2 RCC2-AS1 RCCD1 RCE1 RCHY1 RCL1 RCN1 RCN2 RCOR1 RCOR2 RCOR3 RDH10
RDH10-AS1 RDH11 RDH12 RDH13 RDH14 RDH5 RDM1 RDM1P5 RDUR RDX RDXP1 REC8 RECK RECQL RECQL4 RECQL5 REEP1 REEP2 REEP3 REEP4 REEP5 REEP6 REG1B REL REL-DT
RELA RELCH RELL1 RELL2 RELN RELT REPIN1 REPIN1-AS1 REPS1 REPS2 RER1 RERE RERG RESF1 RESP18 REST RETNLB RETREG1 RETREG2 RETREG3 RETSAT REV1 REV3L REX1BD REXO1
REXO2 REXO4 REXO5 RFC1 RFC2 RFC3 RFC4 RFC5 RFESD RFFL RFK RFNG RFPL2 RFT1 RFTN1 RFWD3 RFX1 RFX2 RFX2-AS1 RFX3 RFX4 RFX5 RFX5-AS1 RFX6 RFX7
RFX8 RFXANK RFXAP RGCC RGL1 RGL2 RGL3 RGMA RGMB RGMB-AS1 RGN RGP1 RGPD8 RGS10 RGS11 RGS12 RGS14 RGS16 RGS17 RGS19 RGS2 RGS20 RGS3 RGS4 RGS5
RGS6 RGS7 RGS7BP RGS8 RGS9 RGS9BP RGSL1 RHBDD1 RHBDD2 RHBDD3 RHBDF1 RHBDF2 RHBDL1 RHBDL2 RHBG RHCE RHEB RHEBL1 RHEX RHNO1 RHOA RHOB RHOBTB1 RHOBTB2 RHOBTB2-AS1
RHOBTB3 RHOC RHOD RHOF RHOG RHOH RHOJ RHOQ RHOT1 RHOT2 RHOU RHOV RHPN1 RHPN1-AS1 RHPN2 RIBC1 RIBC2 RIC1 RIC8A RIC8B RICTOR RIDA RIF1 RIGI RIIAD1
RILP RILPL1 RILPL2 RIMKLA RIMKLB RIMOC1 RIMS1 RIMS2 RIMS3 RIMS4 RIN1 RIN3 RING1 RINL RINT1 RIOK1 RIOK2 RIOK3 RIOX1 RIOX2 RIPK1 RIPK2 RIPK3 RIPK4 RIPOR1
RIPOR2 RIPOR3-AS1 RIPPLY1 RIPPLY2 RIPPLY3 RIT1 RITA1 RLF RLIG1 RLIM RLN1 RMC1 RMDN1 RMDN2 RMDN3 RMI1 RMI2 RMND1 RMND5A RMND5B RMP24 RMP64 RMRP RMST RN7SK
RN7SKP11 RN7SKP114 RN7SKP12 RN7SKP134 RN7SKP160 RN7SKP175 RN7SKP247 RN7SKP276 RN7SKP38 RN7SKP57 RN7SKP9 RN7SL1 RN7SL150P RN7SL163P RN7SL176P RN7SL181P RN7SL2 RN7SL252P RN7SL3 RN7SL346P RN7SL35P RN7SL398P RN7SL471P RN7SL472P RN7SL473P
RN7SL496P RN7SL51P RN7SL521P RN7SL525P RN7SL571P RN7SL688P RN7SL737P RN7SL75P RN7SL774P RN7SL828P RN7SL832P RN7SL838P RNA5SP101 RNA5SP146 RNA5SP150 RNA5SP155 RNA5SP160 RNA5SP174 RNA5SP175 RNA5SP18 RNA5SP185 RNA5SP207 RNA5SP21 RNA5SP242 RNA5SP243
RNA5SP249 RNA5SP257 RNA5SP283 RNA5SP351 RNA5SP371 RNA5SP373 RNA5SP393 RNA5SP410 RNA5SP492 RNA5SP498 RNA5SP74 RNA5SP75 RNA5SP89 RNASE4 RNASEH1 RNASEH1-DT RNASEH2A RNASEH2B RNASEH2C RNASEK RNASEK-C17orf49 RNASEL RNASET2 RND1 RND2
RND3 RNF10 RNF103 RNF103-CHMP3 RNF11 RNF111 RNF113A RNF114 RNF115 RNF121 RNF122 RNF123 RNF125 RNF126 RNF128 RNF13 RNF130 RNF135 RNF138 RNF139 RNF139-DT RNF14 RNF141 RNF144A RNF144B
RNF145 RNF146 RNF149 RNF150 RNF152 RNF157 RNF157-AS1 RNF166 RNF167 RNF168 RNF169 RNF170 RNF175 RNF180 RNF181 RNF182 RNF183 RNF185 RNF186 RNF187 RNF19A RNF19B RNF2 RNF20 RNF207
RNF212 RNF212B RNF213 RNF213-AS1 RNF214 RNF215 RNF216 RNF216P1 RNF217 RNF217-AS1 RNF220 RNF222 RNF223 RNF225 RNF24 RNF25 RNF26 RNF31 RNF32 RNF32-DT RNF34 RNF38 RNF39 RNF4 RNF40
RNF41 RNF43 RNF44 RNF5 RNF6 RNF7 RNF8 RNFT1 RNFT1-DT RNFT2 RNGTT RNH1 RNMT RNPC3 RNPC3-DT RNPEP RNPEPL1 RNPS1 RNU1-1 RNU1-103P RNU1-108P RNU1-133P RNU1-38P RNU1-75P RNU11
RNU11-2P RNU12 RNU2-17P RNU2-19P RNU2-2 RNU2-31P RNU2-37P RNU2-4P RNU2-52P RNU2-63P RNU2-6P RNU4-1 RNU4-2 RNU4-60P RNU4-67P RNU4-88P RNU4ATAC RNU5A-1 RNU5A-7P RNU5A-8P RNU5B-1 RNU5D-1 RNU5E-1 RNU5E-4P RNU5F-1
RNU5F-2P RNU5F-3P RNU6-1 RNU6-1013P RNU6-1026P RNU6-1031P RNU6-1055P RNU6-1069P RNU6-107P RNU6-1105P RNU6-1109P RNU6-1137P RNU6-1160P RNU6-1177P RNU6-1231P RNU6-1247P RNU6-1327P RNU6-169P RNU6-173P RNU6-175P RNU6-178P RNU6-194P RNU6-2 RNU6-22P RNU6-230P
RNU6-263P RNU6-304P RNU6-317P RNU6-406P RNU6-410P RNU6-425P RNU6-440P RNU6-450P RNU6-455P RNU6-497P RNU6-513P RNU6-531P RNU6-53P RNU6-658P RNU6-7 RNU6-777P RNU6-8 RNU6-800P RNU6-813P RNU6-826P RNU6-837P RNU6-844P RNU6-84P RNU6-864P RNU6-881P
RNU6-885P RNU6-886P RNU6-9 RNU6-925P RNU6-92P RNU6-951P RNU6-960P RNU6-999P RNU6ATAC RNU6ATAC32P RNU6ATAC34P RNU7-1 RNU7-128P RNU7-159P RNU7-27P RNU7-54P RNU7-55P RNU7-88P RNVU1-14 RNVU1-15 RNVU1-18 RNVU1-19 RNVU1-2 RNVU1-21 RNVU1-22
RNVU1-26 RNVU1-27 RNVU1-28 RNVU1-2A RNVU1-3 RNVU1-31 RNVU1-4 RNVU1-6 RNVU1-7 RNY1 RNY3 RNY4P25 RNY4P37 RO60 ROBO1 ROBO2 ROBO3 ROBO4 ROCK1 ROCK1P1 ROCK2 ROGDI ROM1 ROMO1 ROPN1L
ROR1 ROR2 RORA RORA-AS1 RORB RORC ROSSALIND RP1 RP2 RP9 RP9P RPA1 RPA2 RPA3 RPAIN RPAP1 RPAP2 RPAP3 RPE RPF1 RPF2 RPF2P2 RPGR RPGRIP1 RPGRIP1L
RPH3AL RPIA RPL10 RPL10A RPL10L RPL10P15 RPL11 RPL12 RPL12P7 RPL13 RPL13A RPL13AP26 RPL13P5 RPL14 RPL15 RPL17 RPL17-C18orf32 RPL17P3 RPL18 RPL18A RPL18AP14 RPL18AP8 RPL19 RPL21 RPL21P116
RPL21P2 RPL21P92 RPL22 RPL22L1 RPL23 RPL23A RPL23AP18 RPL23AP5 RPL23AP7 RPL23AP79 RPL23AP8 RPL23AP82 RPL23P11 RPL23P8 RPL24 RPL24P3 RPL26 RPL26L1 RPL26L1-AS1 RPL26P8 RPL27 RPL27A RPL28 RPL29 RPL3
RPL30 RPL31 RPL31P38 RPL32 RPL32P20 RPL32P27 RPL32P3 RPL32P30 RPL34 RPL34-DT RPL34P18 RPL35 RPL35A RPL35AP RPL35AP37 RPL36 RPL36A RPL36A-HNRNPH2 RPL36AL RPL36AP21 RPL37 RPL37A RPL37A-DT RPL38 RPL39
RPL39L RPL3L RPL3P7 RPL4 RPL41 RPL5 RPL6 RPL7 RPL7A RPL7AP26 RPL7AP5 RPL7AP60 RPL7AP8 RPL7L1 RPL7P3 RPL8 RPL9 RPL9P12 RPLP0 RPLP1 RPLP2 RPLP2P4 RPN1 RPN2 RPP14
RPP21 RPP25L RPP30 RPP38 RPP38-DT RPP40 RPPH1 RPRD1A RPRD1B RPRD2 RPRM RPRML RPS10 RPS10-NUDT3 RPS10P5 RPS11 RPS12 RPS13 RPS14 RPS15 RPS15A RPS15AP11 RPS15AP29 RPS16 RPS17
RPS18 RPS19 RPS19BP1 RPS2 RPS20 RPS20P28 RPS20P29 RPS21 RPS21-DT RPS21P5 RPS23 RPS23P3 RPS24 RPS25 RPS26 RPS27 RPS27A RPS27AP4 RPS27AP6 RPS27L RPS28 RPS29 RPS2P31 RPS2P32 RPS2P57
RPS3 RPS3A RPS4X RPS4XP12 RPS4XP16 RPS4XP6 RPS5 RPS5P5 RPS6 RPS6KA1 RPS6KA2 RPS6KA3 RPS6KA4 RPS6KA5 RPS6KA6 RPS6KB1 RPS6KB2 RPS6KC1 RPS6KL1 RPS7 RPS7P1 RPS7P3 RPS8 RPS9 RPSA
RPSAP11 RPSAP19 RPSAP31 RPSAP62 RPTOR RPUSD1 RPUSD2 RPUSD3 RPUSD4 RRAD RRAGA RRAGB RRAGC RRAGC-DT RRAGD RRAS RRAS2 RRBP1 RREB1 RRM1 RRM2 RRM2B RRN3 RRN3P1 RRP1
RRP12 RRP15 RRP1B RRP36 RRP7A RRP7BP RRP8 RRP9 RRS1 RRS1-DT RSAD1 RSAD2 RSBN1 RSBN1L RSF1 RSL1D1 RSL24D1 RSPH1 RSPH1-DT RSPH14 RSPH3 RSPH4A RSPH6A RSPO2 RSPO3
RSPRY1 RSRC1 RSRC2 RSRP1 RSU1 RTBDN RTCA RTCB RTEL1 RTEL1-TNFRSF6B RTF1 RTF2 RTKN RTKN2 RTL10 RTL5 RTL6 RTL8A RTL8B RTL8C RTN1 RTN2 RTN3 RTN4 RTN4IP1
RTN4R RTN4RL1 RTN4RL2 RTRAF RTTN RUBCN RUBCNL RUFY1 RUFY2 RUFY3 RUFY4 RUMY1 RUMY2 RUNDC1 RUNDC3A RUNDC3B RUNX1T1 RUNX2 RUNX3 RUSC1 RUSC1-AS1 RUSC2 RUSF1 RUSF1-DT RUVBL1
RUVBL1-AS1 RUVBL2 RWDD1 RWDD2A RWDD2B RWDD3 RWDD3-DT RWDD4 RXFP1 RXFP3 RXFP4 RXRA RXRB RXRG RXYLT1 RYK RYR2 RYR3 RYR3-DT S100A1 S100A10 S100A11 S100A13 S100A14 S100A16
S100A2 S100A4 S100A6 S100P S100PBP S100Z S1PR1 S1PR2 S1PR3 S1PR5 SAAL1 SAC3D1 SACK1A SACK1B SACK1D SACK1E SACK1F SACK1G SACK1H SACM1L SACS SAE1 SAFB SAFB2 SALL1
SALL2 SALL3 SALL4 SAMD10 SAMD11 SAMD12 SAMD13 SAMD14 SAMD15 SAMD3 SAMD4A SAMD4B SAMD5 SAMD8 SAMM50 SAMTOR SANBR SAP130 SAP18 SAP30 SAP30-DT SAP30BP SAP30BP-AS1 SAP30L SAP30L-AS1
SAPCD2 SAR1A SAR1B SARAF SARDH SARNP SARS1 SARS2 SART1 SART3 SASH1 SASS6 SAT1 SAT1-DT SAT2 SATB1 SATB2 SATB2-AS1 SAV1 SAXO1 SAXO2 SAXO3 SAXO4 SAXO5 SAXO6
SAYSD1 SBDS SBDSP1 SBF1 SBF2 SBF2-AS1 SBK1 SBNO1 SBNO1-AS1 SBNO2 SC5D SCAANT1 SCAF1 SCAF11 SCAF4 SCAF8 SCAI SCAMP1 SCAMP1-AS1 SCAMP2 SCAMP3 SCAMP4 SCAMP5 SCAND1 SCAND3
SCAND3-AS1 SCAP SCAPER SCARA5 SCARB1 SCARB2 SCARF2 SCARNA1 SCARNA13 SCARNA16 SCARNA17 SCARNA2 SCARNA6 SCAT8 SCCPDH SCD SCD5 SCDAL SCEL-AS1 SCFD1 SCFD2 SCG2 SCG3 SCG5 SCG5-AS1
SCGB1D2 SCGB3A1 SCGB3A2 SCGN SCHIP1 SCIN SCLT1 SCLY SCMH1 SCMH1-DT SCML1 SCN1A SCN1B SCN3B SCN4A SCN4B SCN5A SCN8A SCN9A SCNN1A SCNN1B SCO1 SCO2 SCOC SCP2
SCP2D1 SCPEP1 SCRIB SCRN1 SCRN2 SCRN3 SCTR-AS1 SCUBE1 SCUBE2 SCUBE3 SCYL1 SCYL2 SCYL3 SDAD1 SDAD1P1 SDC1 SDC2 SDC3 SDC4 SDCBP SDCBP2-AS1 SDCCAG8 SDE2 SDF2 SDF2L1
SDF4 SDHA SDHAF1 SDHAF2 SDHAF3 SDHAF4 SDHAP1 SDHAP2 SDHAP3 SDHAP4 SDHB SDHC SDHD SDK1 SDK2 SDR16C5 SDR39U1 SDSL SEC11A SEC11C SEC13 SEC14L1 SEC14L2 SEC14L5 SEC16A
SEC1P SEC22A SEC22B SEC22C SEC23A SEC23A-AS1 SEC23B SEC23IP SEC24A SEC24B SEC24B-AS1 SEC24C SEC24D SEC31A SEC31B SEC61A1 SEC61A2 SEC61B SEC61G SEC61G-DT SEC62 SEC63 SEC63P1 SECISBP2 SECISBP2L
SEH1L SEL1L SEL1L2 SEL1L3 SELENBP1 SELENOF SELENOH SELENOI SELENOK SELENOM SELENON SELENOO SELENOOLP SELENOP SELENOS SELENOT SELENOV SELENOW SELL SEM1 SEMA3A SEMA3B SEMA3C SEMA3D SEMA3E
SEMA3F SEMA3G SEMA4A SEMA4B SEMA4C SEMA4D SEMA4F SEMA5A SEMA5B SEMA6A SEMA6A-AS1 SEMA6C SEMA6D SEMA7A SENP1 SENP2 SENP3 SENP5 SENP6 SENP7 SENP8 SEPHS1 SEPHS1P6 SEPSECS SEPTIN1
SEPTIN10 SEPTIN11 SEPTIN2 SEPTIN4 SEPTIN4-AS1 SEPTIN5 SEPTIN6 SEPTIN7 SEPTIN7-DT SEPTIN7P13 SEPTIN7P2 SEPTIN7P8 SEPTIN7P9 SEPTIN8 SEPTIN9 SEPTIN9-DT SERAC1 SERBP1 SERF2 SERGEF SERHL SERHL2 SERINC1 SERINC2 SERINC3
SERINC4 SERINC5 SERP1 SERPINA1 SERPINA11 SERPINA6 SERPINB1 SERPINB3 SERPINB6 SERPINB8 SERPINB9 SERPINE1 SERPINE2 SERPINF1 SERPING1 SERPINH1 SERPINI1 SERTAD1 SERTAD2 SERTAD3 SERTAD3-AS1 SERTAD4 SESN1 SESN2 SESN3
SESTD1 SET SETBP1 SETBP1-DT SETD1A SETD1B SETD2 SETD3 SETD4 SETD5 SETD6 SETD9 SETDB1 SETDB2 SETMAR SETX SEZ6 SEZ6L SEZ6L2 SF1 SF3A1 SF3A2 SF3A3 SF3B1 SF3B2
SF3B3 SF3B4 SF3B5 SF3B6 SFI1 SFMBT1 SFMBT2 SFN SFPQ SFR1 SFRP1 SFRP2 SFSWAP SFT2D1 SFT2D2 SFT2D3 SFTA1P SFTA2 SFTA3 SFTPC SFXN1 SFXN2 SFXN3 SFXN4 SFXN5
SGCB SGCE SGF29 SGIP1 SGK1 SGK3 SGMS1 SGMS2 SGO1 SGO2 SGPL1 SGPP1 SGPP2 SGSH SGSM1 SGSM2 SGSM3 SGTA SGTB SH2B1 SH2B2 SH2B3 SH2D2A SH2D3A SH2D3C
SH2D4A SH2D4B SH2D5 SH2D6 SH2D7 SH3BGR SH3BGRL SH3BGRL2 SH3BGRL3 SH3BP1 SH3BP2 SH3BP4 SH3BP5 SH3BP5L SH3D19 SH3GL1 SH3GL2 SH3GL3 SH3GLB1 SH3GLB2 SH3KBP1 SH3PXD2A SH3PXD2B SH3RF1 SH3RF2
SH3RF3 SH3TC1 SH3TC2 SH3TC2-DT SH3YL1 SHANK2 SHARPIN SHB SHBG SHC1 SHC4 SHCBP1 SHE SHF SHH SHISA2 SHISA3 SHISA4 SHISA5 SHISA8 SHISAL2A SHISAL2B SHKBP1 SHLD1 SHLD2
SHLD3 SHMT1 SHMT2 SHOC2 SHOX2 SHPK SHPRH SHQ1 SHROOM1 SHROOM3 SHROOM4 SHTN1 SIAE SIAH1 SIAH2 SIDT1 SIDT2 SIGIRR SIGLEC15 SIGMAR1 SIK2 SIK3 SIKE1 SIL1 SIM1
SIM2 SIN3A SIN3B SINHCAF SIPA1 SIPA1L1 SIPA1L2 SIPA1L3 SIRAL1 SIRAL2 SIRLNT SIRPA SIRPG SIRT1 SIRT2 SIRT3 SIRT4 SIRT5 SIRT6 SIRT7 SIVA1 SIX1 SIX2 SIX3 SIX3-AS1
SIX4 SIX5 SKA1 SKA2 SKA3 SKAP1 SKAP2 SKI SKIC2 SKIC3 SKIC8 SKIDA1 SKIL SKOR1 SKOR1-AS1 SKOR2 SKP1 SKP2 SLA SLAIN1 SLAIN2 SLBP SLC10A3 SLC10A7 SLC11A2
SLC12A1 SLC12A2 SLC12A2-DT SLC12A4 SLC12A5 SLC12A5-AS1 SLC12A6 SLC12A7 SLC12A8 SLC12A9 SLC12A9-AS1 SLC13A3 SLC13A4 SLC13A5 SLC15A1 SLC15A2 SLC15A3 SLC15A4 SLC16A1 SLC16A10 SLC16A12 SLC16A13 SLC16A14 SLC16A2 SLC16A3
SLC16A5 SLC16A6 SLC16A7 SLC16A9 SLC17A3 SLC17A5 SLC17A6-DT SLC17A7 SLC18B1 SLC19A1 SLC19A2 SLC19A3 SLC1A1 SLC1A2 SLC1A2-AS2 SLC1A3 SLC1A4 SLC1A5 SLC20A1 SLC20A2 SLC22A11 SLC22A15 SLC22A16 SLC22A17 SLC22A2
SLC22A20P SLC22A23 SLC22A3 SLC22A31 SLC22A4 SLC22A5 SLC23A1 SLC24A1 SLC24A3 SLC24A4 SLC25A1 SLC25A10 SLC25A11 SLC25A12 SLC25A13 SLC25A14 SLC25A15 SLC25A16 SLC25A17 SLC25A18 SLC25A19 SLC25A20 SLC25A21 SLC25A22 SLC25A23
SLC25A24 SLC25A25 SLC25A26 SLC25A27 SLC25A28 SLC25A29 SLC25A3 SLC25A30 SLC25A32 SLC25A33 SLC25A35 SLC25A36 SLC25A37 SLC25A38 SLC25A39 SLC25A4 SLC25A40 SLC25A42 SLC25A43 SLC25A44 SLC25A45 SLC25A46 SLC25A48 SLC25A5 SLC25A5-AS1
SLC25A51 SLC25A53 SLC25A6 SLC26A1 SLC26A11 SLC26A2 SLC26A6 SLC26A8 SLC26A9 SLC27A1 SLC27A2 SLC27A3 SLC27A4 SLC27A5 SLC27A6 SLC28A2-AS1 SLC29A1 SLC29A2 SLC29A3 SLC2A1 SLC2A1-DT SLC2A10 SLC2A11 SLC2A12 SLC2A13
SLC2A14 SLC2A3 SLC2A4 SLC2A4RG SLC2A5 SLC2A6 SLC2A8 SLC2A9 SLC2A9-AS1 SLC30A1 SLC30A10 SLC30A2 SLC30A3 SLC30A4 SLC30A5 SLC30A6 SLC30A6-DT SLC30A7 SLC30A8 SLC30A9 SLC31A1 SLC31A2 SLC33A1 SLC33A2 SLC34A2
SLC35A1 SLC35A2 SLC35A3 SLC35A4 SLC35A5 SLC35B1 SLC35B2 SLC35B3 SLC35B4 SLC35C1 SLC35D1 SLC35D2 SLC35D3 SLC35D4 SLC35E1 SLC35E2B SLC35E3 SLC35E4 SLC35F1 SLC35F2 SLC35F3 SLC35F4 SLC35F5 SLC35F6 SLC35G1
SLC35G2 SLC35G5 SLC35H1 SLC36A1 SLC36A4 SLC37A1 SLC37A2 SLC37A3 SLC37A4 SLC38A1 SLC38A10 SLC38A12 SLC38A2 SLC38A2-AS1 SLC38A3 SLC38A4-AS1 SLC38A6 SLC38A7 SLC38A8 SLC38A9 SLC39A1 SLC39A10 SLC39A11 SLC39A13 SLC39A14
SLC39A2 SLC39A3 SLC39A6 SLC39A7 SLC39A8 SLC39A9 SLC3A2 SLC40A1 SLC41A1 SLC41A2 SLC41A3 SLC41A3-AS1 SLC43A1 SLC43A2 SLC44A1 SLC44A2 SLC44A3 SLC44A3-AS1 SLC44A4 SLC45A3 SLC45A4 SLC46A1 SLC46A3 SLC47A1 SLC48A1
SLC49A3 SLC49A4 SLC4A10 SLC4A11 SLC4A1AP SLC4A2 SLC4A3 SLC4A4 SLC4A5 SLC4A7 SLC4A8 SLC4A8-AS1 SLC50A1 SLC51A SLC52A1 SLC52A2 SLC52A3 SLC5A10 SLC5A2 SLC5A3 SLC5A4-AS1 SLC5A5 SLC5A6 SLC60A1 SLC60A2
SLC60A2-DT SLC61A1 SLC66A1 SLC66A1LP SLC66A2 SLC66A3 SLC67A1 SLC67A2 SLC68A1 SLC6A1 SLC6A11 SLC6A12 SLC6A12-AS1 SLC6A15 SLC6A17 SLC6A2 SLC6A20 SLC6A3 SLC6A4 SLC6A6 SLC6A7 SLC6A8 SLC6A9 SLC71A1 SLC71A2
SLC71A3P SLC75A1 SLC7A1 SLC7A11 SLC7A2 SLC7A3 SLC7A5P1 SLC7A6 SLC7A6OS SLC7A7 SLC7A8 SLC8A1 SLC8A2 SLC8A3 SLC8B1 SLC9A1 SLC9A2 SLC9A3-OT1 SLC9A5 SLC9A6 SLC9A7 SLC9A7P1 SLC9A8 SLC9A9 SLC9B1
SLC9B2 SLC9D1 SLCO1A2 SLCO2A1 SLCO3A1 SLCO4A1 SLCO4A1-AS1 SLCO5A1 SLCO5A1-AS1 SLEAR SLF1 SLF2 SLFN11 SLFN12 SLFN13 SLFN5 SLIRP SLIRP-OT1 SLIT1 SLIT2 SLIT3 SLITRK2 SLITRK4 SLITRK5 SLK
SLMAP SLN SLTM SLU7 SLURP1 SLX4 SLX4IP SLX9 SMAD1 SMAD2 SMAD3 SMAD3-AS1 SMAD4 SMAD5 SMAD6 SMAD7 SMAD9 SMAGP SMAP1 SMAP2 SMARCA1 SMARCA2 SMARCA4 SMARCA5 SMARCAD1
SMARCAD1-DT SMARCAL1 SMARCB1 SMARCC1 SMARCC2 SMARCD1 SMARCD2 SMARCD3 SMARCE1 SMBD1P SMC1A SMC1B SMC2 SMC3 SMC4 SMC5 SMC6 SMCHD1 SMCO4 SMCR8 SMDT1 SMG1 SMG1P1 SMG1P3 SMG1P5
SMG5 SMG6 SMG7 SMG7-AS1 SMG8 SMG9 SMIM1 SMIM10 SMIM10L1 SMIM10L2A SMIM10L2B SMIM12 SMIM13 SMIM14 SMIM14-DT SMIM15 SMIM19 SMIM2-AS1 SMIM20 SMIM26 SMIM29 SMIM29-AS1 SMIM30 SMIM31 SMIM32
SMIM45 SMIM5 SMIM7 SMKR1 SMNDC1 SMO SMOC1 SMOX SMPD1 SMPD2 SMPD3 SMPD4 SMPD4BP SMPDL3B SMS SMTN SMTNL2 SMU1 SMUG1 SMURF1 SMURF2 SMYD2 SMYD3 SMYD4 SMYD5
SNAI1 SNAI2 SNAI3 SNAI3-AS1 SNAP23 SNAP25 SNAP25-AS1 SNAP29 SNAP47 SNAP91 SNAPC1 SNAPC2 SNAPC3 SNAPC4 SNAPC5 SNAPIN SNCA SNCAIP SNCAIP-AS3 SNCB SND1 SNED1 SNF8 SNHG1 SNHG10
SNHG11 SNHG12 SNHG15 SNHG16 SNHG17 SNHG19 SNHG20 SNHG21 SNHG25 SNHG28 SNHG29 SNHG3 SNHG31 SNHG32 SNHG33 SNHG4 SNHG5 SNHG7 SNHG8 SNIP1 SNN SNORA13 SNORA14B SNORA16A SNORA17A
SNORA21 SNORA24 SNORA24B SNORA26 SNORA38 SNORA41B SNORA48 SNORA50C SNORA57 SNORA63 SNORA64 SNORA65 SNORA68 SNORA71D SNORA71E SNORA73A SNORA74 SNORA74A SNORA78 SNORA7A SNORA84 SNORA9 SNORC SNORD101 SNORD104
SNORD114-20 SNORD114-27 SNORD114-28 SNORD114-29 SNORD116-29 SNORD118 SNORD12 SNORD12B SNORD12C SNORD13 SNORD15A SNORD1C SNORD2 SNORD24 SNORD25 SNORD26 SNORD27 SNORD28 SNORD3D SNORD42B SNORD43 SNORD45C SNORD46 SNORD48 SNORD49A
SNORD50B SNORD54 SNORD55 SNORD58A SNORD58B SNORD59A SNORD60 SNORD84 SNORD95 SNORD96B SNPH SNRK SNRNP200 SNRNP25 SNRNP27 SNRNP35 SNRNP40 SNRNP48 SNRNP70 SNRPA SNRPA1 SNRPA1-DT SNRPB SNRPB2 SNRPC
